GO term: scyllo-inositol dehydrogenase (NADP+) activity
Species: Escherichia coli K-12
Database: Gene Ontology annotations
Description: Catalysis of the reaction: scyllo-inositol + NADP = 2,4,6/3,5-pentahydroxycyclohexanone + NADPH + H+.
Identifier: GO:0102497
Parent terms: is a oxidoreductase activity, acting on the CH-OH group of donors, NAD or NADP as acceptor
Aspect: molecular function
Evidence codes: IBA biological aspect of ancestor

Genes annotated directly (2):
- ydgJ (putative oxidoreductase YdgJ): enables, IBA
- yhhX (putative oxidoreductase YhhX): enables, IBA
